Organism: Bos taurus
Source: Gene Ontology annotations
Aspect: biological process
Evidence codes: IBA biological aspect of ancestor; IEA electronic annotation

Genes annotated directly (1):
- DNAJC5 (DnaJ heat shock protein family (Hsp40) member C5): involved in, IBA; IEA

Genes annotated directly: involved in, IEA (5):
BSN, CASP3, PLD1, PRKAR1B, SYN1

Further genes annotated to more specific terms (1):
GAPDH

GO term: regulation of synaptic vesicle cycle
Any process that modulates the frequency, rate or extent of the synaptic vesicle cycle.
Identifier: GO:0098693
Parent terms: is a regulation of vesicle-mediated transport
Regulates: regulates synaptic vesicle cycle
Child terms with annotated genes: regulation of neurotransmitter loading into synaptic vesicle (1)
